GO term: cellular response to arsenic-containing substance
Species: Bos taurus
Database: Gene Ontology annotations
Description: Any process that results in a change in state or activity of a cell (in terms of movement, secretion, enzyme production, gene expression, etc.) as a result of an arsenic stimulus from compounds containing arsenic, including arsenates, arsenites, and arsenides.
Identifier: GO:0071243
Synonyms: cellular response to arsenic
Parent terms: is a response to arsenic-containing substance; is a cellular response to chemical stimulus
Child terms with annotated genes: cellular response to arsenite(3-) (1); cellular response to arsenite ion (3); cellular response to sodium arsenite (5)
Aspect: biological process
Evidence codes: IEA electronic annotation; ISS sequence or structural similarity

Genes annotated directly (2):
- GSTO2 (glutathione S-transferase omega 2): involved in, IEA
- PPIF (peptidylprolyl isomerase F): involved in, ISS

Further genes annotated to more specific terms (9):
DAXX DHX36 HNRNPA1 HSF1 MAPK13 SLC38A2 VCP ZC3H12A ZFAND1
